dilated cardiomyopathy 2E
Rattus norvegicus, Alliance of Genome Resources disease annotations

A dilated cardiomyopathy that is characterized by neonatal or early childhood onset of dilated cardiomyopathy, with rapid progression to cardiac failure and death unless patients undergo cardiac transplantation and that has material basis in homozygous or compound heterozygous mutation in the JPH2 gene on chromosome 20q13.

Identifier: DOID:0081161
Synonyms: CMD2E
Parent terms: is a autosomal recessive disease; is a dilated cardiomyopathy
Evidence codes: IEA electronic annotation

Associated genes (1):
- Jph2 (junctophilin 2): implicated via orthology, IEA based on JPH2 (Hsa)
